PD226075
Homo sapiens, Probes & Drugs

Targets (8):
- ALDH1A1 (aldehyde dehydrogenase 1 family member A1): biochemical pActivity 4.55
- GAA (alpha glucosidase): biochemical pActivity 4.55
- GLA (galactosidase alpha): biochemical pActivity 4.55
- HPGD (15-hydroxyprostaglandin dehydrogenase): biochemical pActivity 4.55
- HSD17B10 (hydroxysteroid 17-beta dehydrogenase 10): biochemical pActivity 4.6
- IMPA1 (inositol monophosphatase 1): biochemical pActivity 6.5
- KDM4E (lysine demethylase 4E): biochemical pActivity 4.6
- LEF: biochemical pActivity 5.3
